Organism: Homo sapiens
Source: Enrichr library Rummagene signatures
Set type: gene sets mined from supplementary tables of open-access papers
Resource: https://rummagene.com/

Labelled up (543):
AASDHPPT, ABI2, ABL1, ABR, ACIN1, ACRBP, ACTG1, ADAT1, ADD3, ADNP, AFF1, AFF2, AFF4, AHCYL1, ALMS1, AMOT, ANKHD1, ANKHD1-EIF4EBP3, ANKRD11, ANKRD12, ANKRD17, ANKRD28, ANKRD53, ANKRD66, APTX,
ARCN1, ARHGAP35, ARHGAP5, ARHGDIA, ARHGEF2, ARID1A, ARID1B, ARID5B, ARIH2, ARL4A, ASH1L, ATF7IP, ATP5F1A, B4GAT1, BAZ2B, BBX, BCCIP, BCL2A1, BCLAF1, BCR, BHLHA15, BICD2, BIRC3, BNIP3L, BOD1L1,
BRD10, BRD2, BRD3, BRD4, BRWD1, BTAF1, BTG1, BTG2, CABS1, CALM1, CALR, CAMK2N1, CASC3, CAVIN1, CCDC14, CCDC182, CCDC186, CCND3, CCSER2, CDC14B, CDC14C, CDH18, CDK13, CDK2AP2, CDO1,
CDV3, CDYL, CEBPG, CEP164, CEP170B, CEP350, CFDP1, CHCHD6, CHD6, CHD7, CHD8, CHD9, CLDND1, CLIC6, CLINT1, CLTC, COG1, COPA, CREBBP, CSDE1, CSE1L, CSTB, CUL3, CYB5A, CYP20A1,
DAAM1, DACT3, DCLRE1C, DCUN1D1, DCUN1D3, DDX24, DDX3X, DENND2B, DHRS1, DHX32, DICER1, DIPK1A, DKKL1, DMXL2, DNAJB2, DNTTIP2, DRGX, DSP, DUT, DYNLT2, EDC3, EDDM3A, EDDM3B, EEF2, EHBP1,
EHF, EIF3A, EIF4G3, ELF5, ELMO1, ELOA, ENTR1, EP300, EPG5, ERCC6, ESCO1, ETF1, EXD1, EXOG, EZR, FAF1, FAM107A, FAM120A, FAM193A, FAM32A, FAM3C, FASN, FBXL18, FEM1B, FEM1C,
FHAD1, FHOD3, FKBP5, FLOT1, FN1, FOXM1, FOXO3, FOXRED1, FTL, GATA2, GATA3, GFPT1, GGH, GIPC2, GK2, GLA, GLIS3, GLTPD2, GNAI2, GNAS, GOLGA4, GOLGA5, GOLPH3L, GON7, GORAB,
GPN1, GPR17, GRHL2, GSG1, GSPT1, GSTA1, GSTA2, GSTA3, GSTA5, H1-10, H1-7, H2AJ, HDGF, HELZ, HIF1A, HIPK2, HMGCS1, HMGN2, HMOX2, HNMT, HNRNPA1, HNRNPA1L2, HNRNPA1L3, HNRNPA2B1, HNRNPM,
HNRNPU, HOOK2, HOXB6, HSP90AA1, HSP90AA4P, HUWE1, HYAL1, HYPK, IKZF2, INPPL1, INTS6L, ITSN2, JCAD, KANSL1L, KAT6B, KCNV1, KIAA0753, KIAA1217, KLF5, KLHL24, KMT5B, KRT2, KRT8, LARP1B, LATS1,
LCP1, LDOC1, LIMA1, LNX2, LONP1, LRATD2, LRBA, LRFN2, LRRC71, LUZP1, MACF1, MAGI1, MAIP1, MAP3K4, MAPK6, MAPK8IP3, MAST4, MATCAP2, MDC1, MDN1, MECOM, MED13, MED13L, METTL15, METTL15P1,
METTL21A, MGA, MGAT3, MIA3, MICAL3, MIOS, MORF4L2, MRPL18, MRPS28, MRTFB, MSH6, MSRA, MT-CO1, MT-CO2, MT-CO3, MT-ND1, MTHFR, MTIF2, MTUS1, MUC15, MYBBP1A, MYH9, MYO1B, NAT9, NCOA1,
NCOA4, NCOA5, NDUFB10, NDUFS1, NEMP1, NF2, NFIA, NFIB, NFIX, NHERF1, NHLRC2, NHSL1, NHSL3, NIN, NKTR, NLGN1, NOL8, NOLC1, NPEPPS, NPL, NPTN, NR0B2, NRIP1, NSD1, NTNG1,
NUCKS1, NUCLEOLIN, NUDT19, NUDT9, NUFIP2, NUMA1, OBI1, OGA, OR2C1, OXR1, P4HB, PABPC1, PABPC3, PAF1, PAIP2, PALS1, PANK3, PARG, PATJ, PBXIP1, PCDH1, PCF11, PCM1, PCMTD1, PDCD4,
PDE4A, PDZD9, PFN2, PHACTR4, PHIP, PIGC, PIK3R1, PJA2, PLEC, PNRC1, PNRC2, PPP2R5D, PQBP1, PRKCQ, PRKD3, PRM3, PRPF6, PRPS2, PRRC2B, PSD3, PTBP3, PTK6, PTMA, PUS7, RAB1A,
RAB27A, RABGAP1L, RAD54L2, RAI1, RALBP1, RASIP1, RB1CC1, RBM12, RBM33, RBM47, RBM6, RBMX, RERE, RESF1, REV3L, RIOK3, RNF146, RNF19A, RPAP2, RPL10A, RPL18, RPL24, RPL27, RPL32, RPL36A,
RPL36AL, RPL6, RPL7, RPL7L1, RPL8, RPLP0, RPLP0P6, RPLP2, RPS11, RPS17, RPS20, RPS26, RPS26P11, RPS3A, RPS4X, RPS5, RPS6KA3, RPSA, RPSA2, RRAGA, RREB1, RSL1D1, RTL1, S100PBP, SAMD4A,
SAT1, SATB1, SAV1, SECISBP2L, SERBP1, SERP1, SETD1B, SETD3, SETD5, SF1, SF3B2, SFPQ, SH3BP4, SHCBP1L, SHOC2, SHROOM3, SIN3A, SIPA1L3, SLAIN2, SLBP, SLC35B2, SLC46A2, SLFN14, SLK, SLTM,
SMAD5, SMAP1, SMARCC2, SMC1A, SMC3, SMG6, SMIM14, SND1, SNTB1, SOCS4, SON, SORD, SOX9, SP1, SP3, SPEN, SPRY2, SPTBN1, SPTY2D1, SPZ1, SRBD1, SREK1, SRPK2, SRRM1, SRRM2,
SRSF4, SRSF6, SSR2, SSRP1, STAT5B, STOX2, SUCO, SUDS3, SUGP1, SULT1C3, SULT1C4, SYNRG, TAB3, TADA2B, TAF7, TAF8, TASOR, TASP1, TAX1BP1, TBC1D8, TBL1XR1, TBX2, TBX3, TCF12, TDRD9,
TENT5A, THNSL1, THOC2, THRAP3, THUMPD2, TLCD1, TLE5, TMEM260, TMF1, TMSB4X, TNP2, TNRC18, TNRC6A, TNRC6B, TNRC6C, TOB2, TPM3, TPT1, TPT1P8, TRIM37, TRIP12, TRIR, TSGA10, TSPAN6, TSSK4,
TTF1, TUBA1B, TULP4, TXNIP, UBTF, UBXN1, USF3, USP40, USP9X, VASH2, VCP, VCPIP1, VEPH1, VEZF1, VIRMA, VPS52, VTI1B, WAPL, WDR44, WWC1, YARS1, YBX3, YTHDC1, YTHDF3, ZBTB18,
ZBTB38, ZC3H11A, ZC3H11B, ZC3H18, ZFHX3, ZFP36L1, ZFYVE16, ZKSCAN1, ZMYM2, ZNF148, ZNF217, ZNF512B, ZNF513, ZNF652, ZNF786, ZNFX1, ZNHIT2, ZSWIM6

Gene list: PMC8335898-12864 2021 7904 MOESM3 ESM.xlsx-up Fts1 Vs Fs1-Unnamed 7
Study: PMC8335898
